# LINC02010

Organism: Homo sapiens
Source: Enrichr library lncHUB lncRNA Co-Expression
Set type: genes whose expression correlates most with the named gene across public RNA-seq samples
Resource: https://amp.pharm.mssm.edu/lnchub/

Genes (100):
- ADAMTS9 (ADAM metallopeptidase with thrombospondin type 1 motif 9)
- AKAP13 (A-kinase anchoring protein 13)
- ALMS1 (ALMS1 centrosome and basal body associated protein)
- ARHGAP28 (Rho GTPase activating protein 28)
- ASB18 (ankyrin repeat and SOCS box containing 18)
- C20orf144 (chromosome 20 open reading frame 144)
- CACNA1G (calcium voltage-gated channel subunit alpha1 G)
- CCDC144NL (CCDC144A N-terminal like (pseudogene))
- CCN4 (cellular communication network factor 4)
- CEP162 (centrosomal protein 162)
- CLDN20 (claudin 20)
- CNTN3 (contactin 3)
- COL25A1 (collagen type XXV alpha 1 chain)
- DCAF12L2 (DDB1 and CUL4 associated factor 12 like 2)
- DCHS2 (dachsous cadherin-related 2)
- EBF1 (EBF transcription factor 1)
- ELOA2 (elongin A2)
- ELOA3BP (elongin A3 family member B, pseudogene)
- ELOA3DP (elongin A3 family member D, pseudogene)
- ELOA3P (elongin A3, pseudogene)
- EMILIN3 (elastin microfibril interfacer 3)
- FAM9C (family with sequence similarity 9 member C)
- FAT3 (FAT atypical cadherin 3)
- FAT4 (FAT atypical cadherin 4)
- FBXL13 (F-box and leucine rich repeat protein 13)
- FSTL5 (follistatin like 5)
- H1-4 (H1.4 linker histone, cluster member)
- H2AC14 (H2A clustered histone 14)
- H2AC15 (H2A clustered histone 15)
- H2AC21 (H2A clustered histone 21)
- H2AC7 (H2A clustered histone 7)
- H2BC11 (H2B clustered histone 11)
- H2BC13 (H2B clustered histone 13)
- H2BC14 (H2B clustered histone 14)
- H2BC17 (H2B clustered histone 17)
- H2BC18 (H2B clustered histone 18)
- H2BC4 (H2B clustered histone 4)
- H2BC7 (H2B clustered histone 7)
- H3C1 (H3 clustered histone 1)
- H3C4 (H3 clustered histone 4)
- H4C1 (H4 clustered histone 1)
- H4C2 (H4 clustered histone 2)
- H4C3 (H4 clustered histone 3)
- H4C5 (H4 clustered histone 5)
- HERC2 (HECT and RLD domain containing E3 ubiquitin protein ligase 2)
- HOXD13 (homeobox D13)
- IGSF10 (immunoglobulin superfamily member 10)
- IL17RD (interleukin 17 receptor D)
- KERA (keratocan)
- KIAA1586 (KIAA1586)
- L3MBTL3 (L3MBTL histone methyl-lysine binding protein 3)
- LHX9 (LIM homeobox 9)
- MARCOL (MARCO like)
- MEOX2 (mesenchyme homeobox 2)
- MKX (mohawk homeobox)
- MMP16 (matrix metallopeptidase 16)
- MTRNR2L1 (MT-RNR2 like 1 (pseudogene))
- MTRNR2L8 (MT-RNR2 like 8 (pseudogene))
- MTX3 (metaxin 3)
- NKD2 (NKD inhibitor of Wnt signaling pathway 2)
- NRN1 (neuritin 1)
- ODAD2 (outer dynein arm docking complex subunit 2)
- OR10D3 (olfactory receptor family 10 subfamily D member 3)
- OR8B12 (olfactory receptor family 8 subfamily B member 12)
- OR8B4 (olfactory receptor family 8 subfamily B member 4)
- OR8B8 (olfactory receptor family 8 subfamily B member 8)
- OR8D2 (olfactory receptor family 8 subfamily D member 2)
- PCDH18 (protocadherin 18)
- PIGL (phosphatidylinositol glycan anchor biosynthesis class L)
- RIPOR3 (RIPOR family member 3)
- SACS (sacsin molecular chaperone)
- SIX2 (SIX homeobox 2)
- ST7 (suppression of tumorigenicity 7)
- TAS2R19 (taste 2 receptor member 19)
- TAS2R20 (taste 2 receptor member 20)
- TAS2R30 (taste 2 receptor member 30)
- TAS2R31 (taste 2 receptor member 31)
- TAS2R43 (taste 2 receptor member 43)
- TAS2R46 (taste 2 receptor member 46)
- TBX18 (T-box transcription factor 18)
- TEX47 (testis expressed 47)
- TGFB2 (transforming growth factor beta 2)
- TIAM2 (TIAM Rac1 associated GEF 2)
- TMTC2 (transmembrane O-mannosyltransferase targeting cadherins 2)
- TNMD (tenomodulin)
- TRIL (TLR4 interactor with leucine rich repeats)
- TRO (trophinin)
- TSHZ2 (teashirt zinc finger homeobox 2)
- TUBGCP6 (tubulin gamma complex component 6)
- TWIST1 (twist family bHLH transcription factor 1)
- USP22 (ubiquitin specific peptidase 22)
- WDR73 (WD repeat domain 73)
- WIF1 (Wnt inhibitory factor 1)
- ZBED4 (zinc finger BED-type containing 4)
- ZFHX4 (zinc finger homeobox 4)
- ZIC1 (Zic family zinc finger 1)
- ZIC4 (Zic family zinc finger 4)
- ZNF286A (zinc finger protein 286A)
- ZNF462 (zinc finger protein 462)
- ZSCAN2 (zinc finger and SCAN domain containing 2)
